microRNA set: lipid hydroxylation (GO:0002933)
Species: Homo sapiens
Database: miEAA, GO Annotations indirect mature

microRNAs (83):
- hsa-miR-3690
- hsa-miR-1231
- hsa-miR-374c-5p
- hsa-miR-4438
- hsa-miR-200c-3p
- hsa-miR-4254
- hsa-miR-211-3p
- hsa-miR-1270
- hsa-miR-4270
- hsa-miR-3120-5p
- hsa-miR-4676-3p
- hsa-miR-200b-3p
- hsa-miR-6809-3p
- hsa-miR-6833-3p
- hsa-miR-6808-5p
- hsa-miR-6134
- hsa-miR-4677-3p
- hsa-miR-654-5p
- hsa-miR-4483
- hsa-miR-3127-5p
- hsa-miR-516b-3p
- hsa-miR-3664-5p
- hsa-miR-3665
- hsa-miR-6728-3p
- hsa-miR-599
- hsa-miR-122-5p
- hsa-miR-6769a-5p
- hsa-miR-655-3p
- hsa-miR-632
- hsa-miR-452-5p
- hsa-miR-6754-5p
- hsa-miR-107
- hsa-miR-940
- hsa-miR-6880-5p
- hsa-miR-541-3p
- hsa-miR-7162-5p
- hsa-miR-4747-5p
- hsa-miR-3191-5p
- hsa-miR-429
- hsa-miR-4683
- hsa-miR-620
- hsa-miR-6757-5p
- hsa-miR-8084
- hsa-miR-9500
- hsa-miR-363-5p
- hsa-miR-504-3p
- hsa-miR-506-5p
- hsa-miR-4680-5p
- hsa-miR-4294
- hsa-miR-6749-5p
- hsa-miR-488-5p
- hsa-miR-6769b-5p
- hsa-miR-4690-5p
- hsa-miR-4736
- hsa-miR-296-3p
- hsa-miR-4441
- hsa-miR-2115-5p
- hsa-miR-155-5p
- hsa-miR-7515
- hsa-miR-3185
- hsa-miR-6745
- hsa-miR-6748-5p
- hsa-miR-103a-3p
- hsa-miR-4781-3p
- hsa-miR-6893-5p
- hsa-miR-26b-5p
- hsa-miR-3154
- hsa-miR-5196-5p
- hsa-miR-4679
- hsa-miR-335-5p
- hsa-miR-488-3p
- hsa-miR-132-3p
- hsa-miR-516a-3p
- hsa-miR-27b-3p
- hsa-miR-6766-5p
- hsa-miR-4288
- hsa-miR-3161
- hsa-miR-6756-5p
- hsa-miR-892c-3p
- hsa-miR-1178-3p
- hsa-miR-6888-3p
- hsa-miR-1293
- hsa-miR-4768-5p
